GO term: endonuclease activity
Species: Candida parapsilosis CDC317
Database: Gene Ontology annotations
Description: Catalysis of the cleavage of ester linkages within nucleic acids by creating internal breaks.
Identifier: GO:0004519
Parent terms: is a nuclease activity
Child terms with annotated genes: DNA endonuclease activity (5); RNA endonuclease activity (11)
Aspect: molecular function
Evidence codes: IEA electronic annotation

Genes annotated directly: enables, IEA (8):
- CapafMp03.2
- CapafMp06.2
- RAD2 (ssDNA endodeoxyribonuclease)
- ORF1 (putative endonuclease)
- APN2 (DNA-(apurinic or apyrimidinic site) lyase)
- CapafMp06.1
- ORF5 (putative endonuclease)
- ORF6 (putative endonuclease)

Further genes annotated to more specific terms (15):
- RAD1 (ssDNA endodeoxyribonuclease)
- CPAR2_805190 (uncharacterized protein)
- CPAR2_101030 (uncharacterized protein)
- CPAR2_201820 (mitochondrial 54S ribosomal protein mL57)
- CPAR2_805020 (uncharacterized protein)
- RBT7 (Rbt7p)
- CPAR2_700970 (uncharacterized protein)
- FPG1 (Fpg1p)
- KEM1 (chromatin-binding exonuclease)
- NUC1
- CPAR2_504010 (uncharacterized protein)
- MRPL3 (mitochondrial 54S ribosomal protein mL44)
- DNA2 (bifunctional ATP-dependent DNA helicase/ssDNA endodeoxyribonuclease)
- NTG1 (bifunctional N-glycosylase/AP lyase)
- CPAR2_102200 (uncharacterized protein)
